Relations of Homo sapiens JAG1 in curated interaction databases, through Pathway Commons

JAG1 interacts with ACE2 (BioGRID) [PMID 37499664]; ADAM17 (IntAct) [PMID 23375636]; AFDN (BioGRID/HPRD) [PMID 9707552]; APBB1 (BioGRID) [PMID 26276215]; CALR (IntAct) [PMID 22487239]; CANX (IntAct) [PMID 22487239]; CAV1 (BioGRID) [PMID 34079125]; CD46 (IntAct) [PMID 23086448]; CD81 (IntAct) [PMID 32900848]; CUL3 (BioGRID) [PMID 35563538]; ELOVL5 (BioGRID) [PMID 34079125]; FBXO2 (BioGRID) [PMID 33961781]; FBXW7 (BioGRID) [PMID 21820430]; FOS (BIND) [PMID 16023595]; HGS (BioGRID) [PMID 20720151]; HRAS (BioGRID) [PMID 30639242]; HTRA1 (IntAct) [PMID 29713059]; ITCH (BioGRID) [PMID 35385713]; JUN (BIND) [PMID 16023595]; KRAS (BioGRID) [PMID 34079125]; LGALS1 (BioGRID) [PMID 33961781]; MFNG (HPRD) [PMID 12036964]; MIB1 (BioGRID) [PMID 20720151, 25747658]; MTDH (BioGRID) [PMID 22199357]; NEURL1 (BioGRID) [PMID 18077452].
JAG1 interacts with NOTCH1 (IntAct/DIP/BioGRID/HPRD) [PMID 11006133, 18660822, 20720151, 21820430, 23086448]; NOTCH2 (BioGRID/HPRD) [PMID 10551863, 10934472, 10958687, 11346656]; NOTCH3 (IntAct/BioGRID/HPRD) [PMID 11006133, 14714274, 18632624, 22487239]; POFUT1 (HPRD) [PMID 12036964]; RAC1 (BioGRID) [PMID 31871319]; RAC2 (BioGRID) [PMID 31871319]; RAC3 (BioGRID) [PMID 31871319]; RHOB (BioGRID) [PMID 31871319]; RHOC (BioGRID) [PMID 31871319]; RHOG (BioGRID) [PMID 31871319]; RHOJ (BioGRID) [PMID 31871319]; SDCBP2 (IntAct) [PMID 11102519]; SEC62 (BioGRID) [PMID 32788342]; SOX2 (IntAct) [PMID 34591642]; THBS1 (BioGRID/HPRD) [PMID 15258909, 18254948]; TRIM67 (BioGRID) [PMID 36215168]; VIRMA (BioGRID) [PMID 29507755]; ZRANB1 (BioGRID) [PMID 35944360].